astemizole
Homo sapiens, DrugCentral

Targets (56):
- ABCB1 (ATP binding cassette subfamily B member 1): pIC50 6.05; transporter
- ABCG2 (ATP binding cassette subfamily G member 2 (JR blood group)): transporter
- ADORA3 (adenosine A3 receptor): pKi 4.784; gpcr
- ADRA1D (adrenoceptor alpha 1D): pKi 8.004; gpcr
- ADRA2A (adrenoceptor alpha 2A): pKi 5.741; gpcr
- ADRA2B (adrenoceptor alpha 2B): pKi 5.756; gpcr
- ADRA2C (adrenoceptor alpha 2C): pKi 6.545; gpcr
- ADRB1 (adrenoceptor beta 1): pKi 4.998; gpcr
- ADRB3 (adrenoceptor beta 3): pKi 5.219; gpcr
- CALM1 (calmodulin 1): pIC50 6; cytosolic other
- CALM2 (calmodulin 2): pIC50 6; cytosolic other
- CALM3 (calmodulin 3): pIC50 6; cytosolic other
- CHRM1 (cholinergic receptor muscarinic 1): pKi 6.59; gpcr
- CHRM2 (cholinergic receptor muscarinic 2): pKi 6.3; gpcr
- CHRM3 (cholinergic receptor muscarinic 3): pKi 6.75; gpcr
- CHRM4 (cholinergic receptor muscarinic 4): pKi 6.587; gpcr
- CHRM5 (cholinergic receptor muscarinic 5): pKi 6.297; gpcr
- CYP3A4 (cytochrome P450 family 3 subfamily A member 4): pIC50 5.481; enzyme
- DRD1 (dopamine receptor D1): pKi 5.698; gpcr
- DRD2 (dopamine receptor D2): pKi 5.822; gpcr
- DRD3 (dopamine receptor D3): pKi 6.83; gpcr
- DRD4 (dopamine receptor D4): pKi 5.671; gpcr
- EED (embryonic ectoderm development): pIC50 4.03; unclassified
- EGFR (epidermal growth factor receptor): pIC50 5.218; kinase
- ERBB2 (erb-b2 receptor tyrosine kinase 2): pIC50 4.883; kinase
- FYN (FYN proto-oncogene, Src family tyrosine kinase): pIC50 5.546; kinase
- GLRA1 (glycine receptor alpha 1): pEC50 5.38; ion channel
- HLA-A (major histocompatibility complex, class I, A): pKd 5.6; unclassified
- HRH1 (histamine receptor H1): antagonist; mechanism of action; pA2 8.58; gpcr
- HRH2 (histamine receptor H2): pKi 5.781; gpcr
- HRH4 (histamine receptor H4): pKi 5.1; gpcr
- HTR1A (5-hydroxytryptamine receptor 1A): pKi 6.359; gpcr
- HTR2A (5-hydroxytryptamine receptor 2A): pKi 8.253; gpcr
- HTR2B (5-hydroxytryptamine receptor 2B): pKi 8.126; gpcr
- HTR2C (5-hydroxytryptamine receptor 2C): pKi 7.027; gpcr
- HTR3A (5-hydroxytryptamine receptor 3A): pKi 7.018; ion channel
- HTR6 (5-hydroxytryptamine receptor 6): pKi 5.819; gpcr
- KCNH1 (potassium voltage-gated channel subfamily H member 1): blocker; pIC50 6.7; ion channel
- KCNH2 (potassium voltage-gated channel subfamily H member 2): pIC50 9.046; ion channel
- LCK (LCK proto-oncogene, Src family tyrosine kinase): pIC50 4.701; kinase
- MC3R (melanocortin 3 receptor): pKi 4.868; gpcr
- MC4R (melanocortin 4 receptor): pKi 4.87; gpcr
- MC5R (melanocortin 5 receptor): pKi 5.673; gpcr
- OPRD1 (opioid receptor delta 1): pKi 5.34; gpcr
- OPRK1 (opioid receptor kappa 1): pKi 5.577; gpcr
- OPRM1 (opioid receptor mu 1): pKi 6.218; gpcr
- SIGMAR1 (sigma receptor chaperone 1): pKi 6.025; membrane receptor
- SLC28A1 (solute carrier family 28 member 1): pKi 5.312; transporter
- SLC47A1 (solute carrier family 47 member 1): pIC50 4.58; transporter
- SLC6A2 (solute carrier family 6 member 2): pKi 5.865; transporter
- SLC6A3 (solute carrier family 6 member 3): pKi 6.101; transporter
- SLC6A4 (solute carrier family 6 member 4): pKi 6.155; transporter
- SSTR5 (somatostatin receptor 5): pKi 5.39; gpcr
- TACR1 (tachykinin receptor 1): pKi 5.065; gpcr
- TACR2 (tachykinin receptor 2): pKi 6.002; gpcr
- TMEM97 (transmembrane protein 97): pKi 7.02; enzyme
